Compound: TRYPAN BLUE
Species: Homo sapiens
Database: DGIdb

Targets (5):
- HTT (huntingtin): DTC
- KAT2A (lysine acetyltransferase 2A): DTC
- KMT2A (lysine methyltransferase 2A): DTC
- POLK (DNA polymerase kappa): DTC
- USP1 (ubiquitin specific peptidase 1): DTC
